# pheochromocytoma/paraganglioma syndrome 3

Organism: Xenopus tropicalis
Source: Alliance of Genome Resources disease annotations
Evidence codes: IEA electronic annotation

A paraganglioma characterized by the development of neuroendocrine tumors, usually in adulthood that has material_basis_in heterozygous mutation in the SDHC gene.

Associated genes (1):
- sdhc (succinate dehydrogenase complex subunit C): implicated via orthology, IEA based on SDHC (Hsa)

Identifier: DOID:0061218
Synonyms: extraadrenal pheochromocytoma and cervical paraganglioma; familial extraadrenal pheochromocytoma; familial glomus tumors 3; hereditary extraadrenal paragangliomas; Paragangliomas 3; PGL3
Parent terms: is a Hereditary Paraganglioma-Pheochromocytoma Syndromes
